DARS1-AS1 (Homo sapiens): relations recorded in curated interaction databases

DARS1-AS1 interacts with KPRP (BioGRID) [PMID 31289203]; PCBP1 (BioGRID) [PMID 31289203]; RBM39 (BioGRID) [PMID 31289203]; RPL7 (BioGRID) [PMID 31289203]; RPS23 (BioGRID) [PMID 31289203]; RPS26P11 (BioGRID) [PMID 31289203].